Disease: galactose epimerase deficiency
Species: Caenorhabditis elegans
Database: Alliance of Genome Resources disease annotations
Description: A galactosemia that has material basis in homozygous or compound heterozygous mutation in the GALE gene on chromosome 1p36.11.
Identifier: DOID:0111458
Synonyms: epimerase deficiency galactosemia; epimerase deficiency galactosemias; GALAC3; galactose epimerase deficiencies; Galactosemia 3; Galactosemia III
Parent terms: is a autosomal recessive disease; is a galactosemia
Evidence codes: IEA electronic annotation

Associated genes (1):
- gale-1 (UDP-glucose 4-epimerase): implicated via orthology, IEA based on GALE (Hsa)
